m7G(5')pppN diphosphatase complex
Homo sapiens, Gene Ontology annotations

A homodimeric protein complex that catalyzes the reaction: 7-methylguanosine-5'-triphospho-5'-pholynucleotide + H20 = 7-methylguanosine-5'-phosphate + polynucleotide.

Identifier: GO:0106095
Synonyms: 7-methylguanosine-5'-triphospho-5'-polynucleotide 7-methylguanosine-5'-phosphohydrolase enzyme; DCS1 decapping scavenger complex; M(7)G(5')pppN pyrophosphatase enzyme; m7G(5')pppN diphosphatase enzyme; m7G(5')pppN pyrophosphatase enzyme
Parent terms: is a phosphatase complex
Aspect: cellular component
Evidence codes: IEA electronic annotation; IPI physical interaction

Genes annotated directly (1):
- DCPS (decapping enzyme, scavenger): part of, IPI PMID:15769464; IEA
